Organism: Canis lupus familiaris
Source: Gene Ontology annotations
Aspect: molecular function
Evidence codes: IEA electronic annotation

Genes annotated directly (1):
- EIF2S1: enables, IEA

GO term: IRES-mediated translation initiation factor activity
A translation initiation factor activity that enables interaction with internal ribosome entry sites (IRESs) located within mRNA, promoting ribosome recruitment and assembly at internal initiation sites and translation initiation independent of the 5' cap structure.
Identifier: GO:0160297
Parent terms: is a translation initiation factor activity
